# megakaryocyte erythroid progenitor cell

Organism: Danio rerio
Source: FishEnrichr library Anatomy GeneRIF Predicted zscore
Set type: genes predicted for the term from their co-expression with genes already linked to it

Genes (30):
vegfc, tgfb3, heg1, cdh5, fli1, itga2b, gfi1b, vgll4b, aqp8a.1, trpv4, meis1b, fgf10b, tmc2a, agr2, lrp5, ccdc80, fgf10a, zeb2a, epas1b, tal1, rap1b, notch1b, cav1, mef2ca, col2a1a,
otol1a, angptl2b, crabp2a, itgb1a, ltbp3
